# ENDOPEPTIDASE COMPLEX

Organism: Homo sapiens
Source: Enrichr library COMPARTMENTS Curated 2025
Set type: proteins located in a subcellular compartment
Resource: https://compartments.jensenlab.org/Search

Genes (74):
- PSMB6 (proteasome 20S subunit beta 6)
- PSMC2 (proteasome 26S subunit, ATPase 2)
- PSMB5 (proteasome 20S subunit beta 5)
- CAPNS1 (calpain small subunit 1)
- PSMA2 (proteasome 20S subunit alpha 2)
- THBD (thrombomodulin)
- CAPNS2 (calpain small subunit 2)
- PSMA4 (proteasome 20S subunit alpha 4)
- PSMB4 (proteasome 20S subunit beta 4)
- GPAA1 (glycosylphosphatidylinositol anchor attachment 1)
- PSMA5 (proteasome 20S subunit alpha 5)
- PSMC1 (proteasome 26S subunit, ATPase 1)
- PSMD13 (proteasome 26S subunit, non-ATPase 13)
- FCN2 (ficolin 2)
- PLAUR (plasminogen activator, urokinase receptor)
- PIDD1 (p53-induced death domain protein 1)
- PSMA6 (proteasome 20S subunit alpha 6)
- ADRM1 (ADRM1 26S proteasome ubiquitin receptor)
- PSME4 (proteasome activator subunit 4)
- PSMB8 (proteasome 20S subunit beta 8)
- DNAJB2 (DnaJ heat shock protein family (Hsp40) member B2)
- PSMD14 (proteasome 26S subunit, non-ATPase 14)
- PSMD12 (proteasome 26S subunit, non-ATPase 12)
- PSMA1 (proteasome 20S subunit alpha 1)
- PSMD5 (proteasome 26S subunit, non-ATPase 5)
- PSME1 (proteasome activator subunit 1)
- PLAU (plasminogen activator, urokinase)
- PSMD1 (proteasome 26S subunit, non-ATPase 1)
- PSMA7 (proteasome 20S subunit alpha 7)
- PSMB1 (proteasome 20S subunit beta 1)
- PSMD4 (proteasome 26S subunit ubiquitin receptor, non-ATPase 4)
- PSMD6 (proteasome 26S subunit, non-ATPase 6)
- PSMC5 (proteasome 26S subunit, ATPase 5)
- PSMB10 (proteasome 20S subunit beta 10)
- HSPB1 (heat shock protein family B (small) member 1)
- HTRA2 (HtrA serine peptidase 2)
- PSMB2 (proteasome 20S subunit beta 2)
- PSMB7 (proteasome 20S subunit beta 7)
- PSMC3 (proteasome 26S subunit, ATPase 3)
- PSME2 (proteasome activator subunit 2)
- PIGS (phosphatidylinositol glycan anchor biosynthesis class S)
- PSMB9 (proteasome 20S subunit beta 9)
- PSMA3 (proteasome 20S subunit alpha 3)
- PSMC6 (proteasome 26S subunit, ATPase 6)
- PSMB11 (proteasome subunit beta 11)
- PSMD11 (proteasome 26S subunit, non-ATPase 11)
- COLEC10 (collectin subfamily member 10)
- PSMB3 (proteasome 20S subunit beta 3)
- PSMD3 (proteasome 26S subunit, non-ATPase 3)
- PSMD10 (proteasome 26S subunit, non-ATPase 10)
- CAPN1 (calpain 1)
- CASP2 (caspase 2)
- FCN3 (ficolin 3)
- CASP9 (caspase 9)
- PSMD2 (proteasome 26S subunit ubiquitin receptor, non-ATPase 2)
- MBL2 (mannose binding lectin 2)
- PIGU (phosphatidylinositol glycan anchor biosynthesis class U)
- FCN1 (ficolin 1)
- PSMA8 (proteasome 20S subunit alpha 8)
- COLEC11 (collectin subfamily member 11)
- PSMC4 (proteasome 26S subunit, ATPase 4)
- PIGT (phosphatidylinositol glycan anchor biosynthesis class T)
- PSMD9 (proteasome 26S subunit, non-ATPase 9)
- CFH (complement factor H)
- CAPN2 (calpain 2)
- PIGK (phosphatidylinositol glycan anchor biosynthesis class K)
- PAAF1 (proteasomal ATPase associated factor 1)
- PSMD7 (proteasome 26S subunit, non-ATPase 7)
- CRADD (CARD and death domain containing adaptor protein)
- PSME3 (proteasome activator subunit 3)
- SEM1 (SEM1 26S proteasome subunit)
- PSMF1 (proteasome inhibitor subunit 1)
- PSMD8 (proteasome 26S subunit, non-ATPase 8)
- VCP (valosin containing protein)
